Organism: Homo sapiens
Source: Rat Genome Database disease ontology annotations
Evidence codes: IAGP association of genotype and phenotype

Genes annotated directly (3):
- PTCH1 (patched 1): IAGP from ClinVar; IAGP from OMIM; IAGP from ClinVar PMID:11457640; 15 more
- PTCH2 (patched 2): IAGP from ClinVar; IAGP from ClinVar PMID:18285427; IAGP from ClinVar PMID:25741868; 1 more
- SUFU (SUFU negative regulator of hedgehog signaling): IAGP from ClinVar; IAGP from ClinVar PMID:25741868; IAGP from ClinVar PMID:26467025; 1 more

Disease: nevoid basal cell carcinoma syndrome 1
A nevoid basal cell carcinoma syndrome that has material basis in heterozygous mutation in the PTCH1 gene on chromosome 9q22.
Identifier: DOID:0070365
Synonyms: basal cell nevus syndrome 1; BCNS1
Parent terms: is a autosomal dominant disease; is a nevoid basal cell carcinoma syndrome
